decreased NAD(P)H oxidase activity
Mus musculus, Mouse Genome Informatics, Mammalian Phenotype annotations of single-gene genotypes

reduced ability to catalyze the reaction: NAD(P)H + H+ + O2 = NAD(P)+ + hydrogen peroxide

Identifier: MP:0020447
Synonyms: decreased dual oxidase activity; decreased NAD(P)H:oxygen oxidoreductase activity; reduced NAD(P)H oxidase activity
Parent terms: is a abnormal NAD(P)H oxidase activity

Genes whose perturbation gives this phenotype (1):
- Scd4 (stearoyl-coenzyme A desaturase 4): Scd4<tm1.1Ntam>/Scd4<tm1.1Ntam> PMID:36142371
